# negative regulation of organ growth

Organism: Macaca mulatta
Source: Gene Ontology annotations
Aspect: biological process
Evidence codes: IBA biological aspect of ancestor; IEA electronic annotation

Any process that stops, prevents, or reduces the frequency, rate or extent of growth of an organ of an organism.

Genes annotated directly (4):
- SLC6A4 (solute carrier family 6 member 4): involved in, IEA
- WWC1 (WW and C2 domain containing 1): involved in, IBA; IEA
- WWC2 (WW and C2 domain containing 2): involved in, IBA; IEA
- WWC3 (WWC family member 3): involved in, IBA; IEA

Further genes annotated to more specific terms (3):
- NOG (noggin)
- RBP4 (retinol binding protein 4)
- TBX5 (T-box transcription factor 5)

Identifier: GO:0046621
Parent terms: is a regulation of organ growth; is a negative regulation of developmental growth; is a negative regulation of multicellular organismal process
Regulates: negatively regulates organ growth
Child terms with annotated genes: negative regulation of heart growth (3)
